# binding, bridging

Organism: Homo sapiens
Source: Harmonizome dataset GO Molecular Function Annotations 2015
Set type: molecular function

The binding activity of a molecule that brings together two or more molecules through a selective, non-covalent, often stoichiometric interaction, permitting those molecules to function in a coordinated way. (Gene Ontology, GO_0060090)

Genes (148):
- ABI2 (abl interactor 2)
- ADAP2 (ArfGAP with dual PH domains 2)
- AFAP1L2 (actin filament associated protein 1 like 2)
- ANK1 (ankyrin 1)
- ANK2 (ankyrin 2)
- ANK3 (ankyrin 3)
- ANXA1 (annexin A1)
- AP2A1 (adaptor related protein complex 2 subunit alpha 1)
- AP2A2 (adaptor related protein complex 2 subunit alpha 2)
- AP2B1 (adaptor related protein complex 2 subunit beta 1)
- AP2M1 (adaptor related protein complex 2 subunit mu 1)
- AP2S1 (adaptor related protein complex 2 subunit sigma 1)
- ARHGAP1 (Rho GTPase activating protein 1)
- ARHGAP4 (Rho GTPase activating protein 4)
- ARHGAP6 (Rho GTPase activating protein 6)
- BAIAP2 (BAR/IMD domain containing adaptor protein 2)
- BCL3 (BCL3 transcription coactivator)
- BICD1 (BICD cargo adaptor 1)
- BIN3 (bridging integrator 3)
- BLNK (B cell linker)
- CBX5 (chromobox 5)
- CD28 (CD28 molecule)
- CHN1 (chimerin 1)
- CHN2 (chimerin 2)
- CLNK (cytokine dependent hematopoietic cell linker)
- CNKSR1 (connector enhancer of kinase suppressor of Ras 1)
- CNTLN (centlein)
- CNTNAP1 (contactin associated protein 1)
- COL11A1 (collagen type XI alpha 1 chain)
- COL11A2 (collagen type XI alpha 2 chain)
- COL14A1 (collagen type XIV alpha 1 chain)
- COL19A1 (collagen type XIX alpha 1 chain)
- COL1A2 (collagen type I alpha 2 chain)
- COL8A2 (collagen type VIII alpha 2 chain)
- CRADD (CARD and death domain containing adaptor protein)
- CRK (CRK proto-oncogene, adaptor protein)
- CRKL (CRK like proto-oncogene, adaptor protein)
- CSTA (cystatin A)
- DAB2 (DAB adaptor protein 2)
- DAB2IP (DAB2 interacting protein)
- DOK2 (docking protein 2)
- DSP (desmoplakin)
- DUSP19 (dual specificity phosphatase 19)
- EPS8 (EGFR pathway substrate 8, signaling adaptor)
- EVPL (envoplakin)
- FBXW7 (F-box and WD repeat domain containing 7)
- FCRL2 (Fc receptor like 2)
- FGA (fibrinogen alpha chain)
- FGB (fibrinogen beta chain)
- FGG (fibrinogen gamma chain)
- FKBP4 (FKBP prolyl isomerase 4)
- FLRT1 (fibronectin leucine rich transmembrane protein 1)
- FLRT2 (fibronectin leucine rich transmembrane protein 2)
- FLRT3 (fibronectin leucine rich transmembrane protein 3)
- FRMD4A (FERM domain containing 4A)
- FRS2 (fibroblast growth factor receptor substrate 2)
- FSCN1 (fascin actin-bundling protein 1)
- FSCN2 (fascin actin-bundling protein 2, retinal)
- FSCN3 (fascin actin-bundling protein 3)
- GAB1 (GRB2 associated binding protein 1)
- GAB2 (GRB2 associated binding protein 2)
- GAS2L1 (growth arrest specific 2 like 1)
- GAS6 (growth arrest specific 6)
- GATAD2A (GATA zinc finger domain containing 2A)
- GRAP (GRB2 related adaptor protein)
- GRAP2 (GRB2 related adaptor protein 2)
- GRB10 (growth factor receptor bound protein 10)
- GRB14 (growth factor receptor bound protein 14)
- GRB2 (growth factor receptor bound protein 2)
- GRB7 (growth factor receptor bound protein 7)
- HIP1 (huntingtin interacting protein 1)
- HIP1R (huntingtin interacting protein 1 related)
- HOMER1 (homer scaffold protein 1)
- HSH2D (hematopoietic SH2 domain containing)
- IRS1 (insulin receptor substrate 1)
- IRS4 (insulin receptor substrate 4)
- ITSN2 (intersectin 2)
- IVL (involucrin)
- KHDRBS1 (KH RNA binding domain containing, signal transduction associated 1)
- KSR1 (kinase suppressor of ras 1)
- LASP1 (LIM and SH3 protein 1)
- LAT (linker for activation of T cells)
- LDLRAP1 (low density lipoprotein receptor adaptor protein 1)
- LORICRIN (loricrin cornified envelope precursor protein)
- MAPK8IP1 (mitogen-activated protein kinase 8 interacting protein 1)
- MAPK8IP2 (mitogen-activated protein kinase 8 interacting protein 2)
- MAPK8IP3 (mitogen-activated protein kinase 8 interacting protein 3)
- MEN1 (menin 1)
- MMS19 (MMS19 cytosolic iron-sulfur assembly component)
- MPP7 (MAGUK p55 scaffold protein 7)
- NCK1 (NCK adaptor protein 1)
- NCK2 (NCK adaptor protein 2)
- NEFH (neurofilament heavy chain)
- NEFL (neurofilament light chain)
- NMD3 (NMD3 ribosome export adaptor)
- NUFIP1 (nuclear FMR1 interacting protein 1)
- OBSL1 (obscurin like cytoskeletal adaptor 1)
- PAG1 (phosphoprotein membrane anchor with glycosphingolipid microdomains 1)
- PDCD6 (programmed cell death 6)
- PICALM (phosphatidylinositol binding clathrin assembly protein)
- PIK3R1 (phosphoinositide-3-kinase regulatory subunit 1)
- PPP4R2 (protein phosphatase 4 regulatory subunit 2)
- PSMC6 (proteasome 26S subunit, ATPase 6)
- PTPN11 (protein tyrosine phosphatase non-receptor type 11)
- RACK1 (receptor for activated C kinase 1)
- RAD50 (RAD50 double strand break repair protein)
- RUSC1 (RUN and SH3 domain containing 1)
- SDCBP (syndecan binding protein)
- SH2B2 (SH2B adaptor protein 2)
- SH2D1A (SH2 domain containing 1A)
- SH2D1B (SH2 domain containing 1B)
- SH2D2A (SH2 domain containing 2A)
- SH2D3A (SH2 domain containing 3A)
- SH2D3C (SH2 domain containing 3C)
- SH3BGR (SH3 domain binding glutamate rich protein)
- SH3BGRL (SH3 domain binding glutamate rich protein like)
- SH3BP2 (SH3 domain binding protein 2)
- SHB (SH2 domain containing adaptor protein B)
- SHC1 (SHC adaptor protein 1)
- SKAP1 (src kinase associated phosphoprotein 1)
- SKAP2 (src kinase associated phosphoprotein 2)
- SLA (Src like adaptor)
- SLA2 (Src like adaptor 2)
- SLC9A1 (solute carrier family 9 member A1)
- SOCS2 (suppressor of cytokine signaling 2)
- SORBS1 (sorbin and SH3 domain containing 1)
- SORBS2 (sorbin and SH3 domain containing 2)
- SPAG9 (sperm associated antigen 9)
- SPRR1A (small proline rich protein 1A)
- SPRR1B (small proline rich protein 1B)
- SRC (SRC proto-oncogene, non-receptor tyrosine kinase)
- ST13 (ST13 Hsp70 interacting protein)
- STAM (signal transducing adaptor molecule)
- STAP1 (signal transducing adaptor family member 1)
- STUB1 (STIP1 homology and U-box containing protein 1)
- STX1A (syntaxin 1A)
- TCAP (titin-cap)
- TEX261 (testis expressed 261)
- TIRAP (TIR domain containing adaptor protein)
- TJP2 (tight junction protein 2)
- TOB1 (transducer of ERBB2, 1)
- TP53BP2 (tumor protein p53 binding protein 2)
- TRADD (TNFRSF1A associated via death domain)
- TRAT1 (T cell receptor associated transmembrane adaptor 1)
- TRDN (triadin)
- VAV3 (vav guanine nucleotide exchange factor 3)
- VPS18 (VPS18 core subunit of CORVET and HOPS complexes)
- WWC1 (WW and C2 domain containing 1)

Link: http://amigo.geneontology.org/amigo/term/GO:0060090
